diastolic heart failure
Rattus norvegicus, Alliance of Genome Resources disease annotations

Heart failure caused by abnormal myocardial relaxation during DIASTOLE leading to defective cardiac filling.

Identifier: DOID:9775
Synonyms: Diastolic Heart Failures
Parent terms: is a congestive heart failure
Evidence codes: IAGP association of genotype and phenotype; IEA electronic annotation; IMP mutant phenotype

Associated genes (2):
- Ace (angiotensin I converting enzyme): implicated via orthology, IEA based on ACE (Hsa) | implicated, IMP PMID:14757777
- Lepr (leptin receptor): implicated, IAGP PMID:33568522
